microRNA set: RP11-332H21.2
Species: Homo sapiens
Database: miEAA, NPInter mature

microRNAs (5):
- hsa-miR-1271-3p
- hsa-miR-182-3p
- hsa-miR-31-5p
- hsa-miR-543
- hsa-miR-96-5p
